# BL6305 (POLL)

Organism: Homo sapiens
Source: Harmonizome dataset NURSA Protein Complexes
Set type: protein complex
Association: protein-protein complex associations by identification of protein in complex recovered using IP-MS
Measurement: protein complex by immuno-precipitation followed by mass spectrometry

Genes (63):
- AHNAK (AHNAK nucleoprotein)
- ARCN1 (archain 1 coat protein complex I subunit delta)
- BABAM1 (BRISC and BRCA1 A complex member 1)
- C4B (complement C4B (Chido/Rodgers blood group))
- CCAR2 (cell cycle and apoptosis regulator 2)
- CCT5 (chaperonin containing TCP1 subunit 5)
- CCT7 (chaperonin containing TCP1 subunit 7)
- CRBN (cereblon)
- CSNK2A2 (casein kinase 2 alpha 2)
- CUTA (cutA divalent cation tolerance homolog)
- DARS1 (aspartyl-tRNA synthetase 1)
- DCD (dermcidin)
- DDB1 (damage specific DNA binding protein 1)
- DDX3Y (DEAD-box helicase 3 Y-linked)
- DDX46 (DEAD-box helicase 46)
- DLAT (dihydrolipoamide S-acetyltransferase)
- DLST (dihydrolipoamide S-succinyltransferase)
- EEF1G (eukaryotic translation elongation factor 1 gamma)
- EIF4A3 (eukaryotic translation initiation factor 4A3)
- FHL3 (four and a half LIM domains 3)
- GAPDH (glyceraldehyde-3-phosphate dehydrogenase)
- GCN1 (GCN1 activator of EIF2AK4)
- GTF2I (general transcription factor IIi)
- HCFC1 (host cell factor C1)
- HNRNPK (heterogeneous nuclear ribonucleoprotein K)
- HRNR (hornerin)
- HSP90AB1 (heat shock protein 90 alpha family class B member 1)
- HSPA1A (heat shock protein family A (Hsp70) member 1A)
- HSPA5 (heat shock protein family A (Hsp70) member 5)
- HSPA9 (heat shock protein family A (Hsp70) member 9)
- IPO5 (importin 5)
- IQGAP1 (IQ motif containing GTPase activating protein 1)
- KIF2C (kinesin family member 2C)
- KPNB1 (karyopherin subunit beta 1)
- LMNA (lamin A/C)
- MAD1L1 (mitotic arrest deficient 1 like 1)
- MOCOS (molybdenum cofactor sulfurase)
- NDRG1 (N-myc downstream regulated 1)
- NIBAN2 (niban apoptosis regulator 2)
- OGDHL (oxoglutarate dehydrogenase L)
- PARP1 (poly(ADP-ribose) polymerase 1)
- PCBP1 (poly(rC) binding protein 1)
- PCBP2 (poly(rC) binding protein 2)
- PCMTD1 (protein-L-isoaspartate (D-aspartate) O-methyltransferase domain containing 1)
- PDHX (pyruvate dehydrogenase complex component X)
- POLL (DNA polymerase lambda)
- PPP1CB (protein phosphatase 1 catalytic subunit beta)
- PUF60 (poly(U) binding splicing factor 60)
- QARS
- RUVBL1 (RuvB like AAA ATPase 1)
- SEC16A (SEC16 homolog A, endoplasmic reticulum export factor)
- SMARCE1 (SWI/SNF related BAF chromatin remodeling complex subunit E1)
- TNPO2 (transportin 2)
- TRA2A (transformer 2 alpha homolog)
- TRIM21 (tripartite motif containing 21)
- TRIM28 (tripartite motif containing 28)
- TRIP13 (thyroid hormone receptor interactor 13)
- TUBA1B (tubulin alpha 1b)
- TUBA4A (tubulin alpha 4a)
- TUBB (tubulin beta class I)
- TUBB4B (tubulin beta 4B class IVb)
- TYW3 (tRNA-yW synthesizing protein 3 homolog)
- VIM (vimentin)
